# arginyl-tRNA aminoacylation

Organism: Canis lupus familiaris
Source: Gene Ontology annotations
Aspect: biological process
Evidence codes: IEA electronic annotation

The process of coupling arginine to arginyl-tRNA, catalyzed by arginyl-tRNA synthetase. The arginyl-tRNA synthetase is a class-I synthetase. The activated amino acid is transferred to the 2'-OH group of an alanine accetping tRNA. The 2'-O-aminoacyl-tRNA will ultimately migrate to the 3' position via transesterification.

Genes annotated directly (3):
- DALRD3 (DALR anticodon binding domain containing 3): involved in, IEA
- RARS1 (arginyl-tRNA synthetase 1): involved in, IEA
- RARS2 (arginyl-tRNA synthetase 2, mitochondrial): involved in, IEA

Identifier: GO:0006420
Parent terms: is a tRNA aminoacylation for protein translation
